Organism: Homo sapiens
Source: Alliance of Genome Resources disease annotations
Evidence codes: IAGP association of genotype and phenotype; IEA electronic annotation

Associated genes (1):
- BLOC1S6 (biogenesis of lysosomal organelles complex 1 subunit 6): implicated via orthology, IEA based on Bloc1s6 (Mmu), Pldn (Dme) | implicated, IAGP

Disease: Hermansky-Pudlak syndrome 9
A Hermansky-Pudlak syndrome that has material basis in homozygous mutation in the gene encoding palladin (BLOC1S6) on chromosome 15q21.
Identifier: DOID:0060547
Synonyms: HPS9
Parent terms: is a Hermansky-Pudlak syndrome
